GeneRIF Biological Term Annotations
Organism: Homo sapiens
Source: Harmonizome
Statements describing functions of genes distilled from biomedical publications

tumorsthese: APP, BAX, CASP1, TGFBR2
secretionpromoting: SAR1A, SAR1B
protein1c: EGF, FASN, HK2, SOCS3, SREBF1
proteinit: MYOT, TP53
weightgain: FTO, INSIG2, VEGFA
tumorgrading: SFTPA1
transportindependent: FUS, PLK1, RANBP2, SLC12A5, SLC20A1
ivs15: CFH, ITGA2B
sadenosyllmethionine: CTH, DNMT3L, EWSR1, PRMT3, RSAD2
tumorinfiltrative: CD274, IL10
tip110: MYC, POU5F1, SART3
factorcollagen: F2, GP1BA
ivs21ga: APOA5, CHEK2, SLC22A12
membraneattached: CHMP4A, CHMP4B, SELP
cellsmcs: ADAMTS5, ADAMTS9
familys: ATXN7L3B, KCNC2
tip150: KIF2C, MTUS2
factor1induced: IGF1, PREX1
ivs11: ERCC2, MAPT, WAS, XPC
lesioned: CXCL8, CXCR2, MGMT
proteincyclophilin: CRTAP, P3H1, PPIB
proteinnacetyltransferase: NAA10, NAA15
tumorrelevant: PIM1, PLAUR, RAB31
deficiencyreview: GHRHR, POR
membraneinserted: BAX, BCL2
injuryin: NFKB1, TLR4
oval: CCN2, NKX2-5, THY1
pathwayrelated: EGFR, MSTN, NFKB1, SMO, TLR2, TNFRSF8
replicationdefective: ITGAX, LTF
transportsome: CARMIL1, SLC22A12
